Organism: Homo sapiens
Source: Harmonizome dataset NURSA Protein Complexes
Set type: protein complex
Association: protein-protein complex associations by identification of protein in complex recovered using IP-MS
Measurement: protein complex by immuno-precipitation followed by mass spectrometry

Genes (50):
- ACTC1 (actin alpha cardiac muscle 1)
- BCORL1 (BCL6 corepressor like 1)
- DCD (dermcidin)
- DDX5 (DEAD-box helicase 5)
- DHFR (dihydrofolate reductase)
- DKC1 (dyskerin pseudouridine synthase 1)
- EEF1A1 (eukaryotic translation elongation factor 1 alpha 1)
- EEF1A2 (eukaryotic translation elongation factor 1 alpha 2)
- EXOSC4 (exosome component 4)
- FHL3 (four and a half LIM domains 3)
- H2AC8 (H2A clustered histone 8)
- H2BC10 (H2B clustered histone 10)
- HNRNPU (heterogeneous nuclear ribonucleoprotein U)
- HSPA1B (heat shock protein family A (Hsp70) member 1B)
- HSPA6 (heat shock protein family A (Hsp70) member 6)
- HSPA8 (heat shock protein family A (Hsp70) member 8)
- IGFBP3 (insulin like growth factor binding protein 3)
- LMNA (lamin A/C)
- MCM2 (minichromosome maintenance complex component 2)
- MCM3 (minichromosome maintenance complex component 3)
- MCM4 (minichromosome maintenance complex component 4)
- MCM5 (minichromosome maintenance complex component 5)
- MCM6 (minichromosome maintenance complex component 6)
- MCM7 (minichromosome maintenance complex component 7)
- MCMBP (minichromosome maintenance complex binding protein)
- MEFV (MEFV innate immunity regulator, pyrin)
- MSANTD2 (Myb/SANT DNA binding domain containing 2)
- NIBAN2 (niban apoptosis regulator 2)
- PCBP1 (poly(rC) binding protein 1)
- PCBP2 (poly(rC) binding protein 2)
- PRPF19 (pre-mRNA processing factor 19)
- PTBP1 (polypyrimidine tract binding protein 1)
- RPL11 (ribosomal protein L11)
- RPL18 (ribosomal protein L18)
- RPL27 (ribosomal protein L27)
- RPL7A (ribosomal protein L7a)
- RUVBL1 (RuvB like AAA ATPase 1)
- RUVBL2 (RuvB like AAA ATPase 2)
- SAR1A (secretion associated Ras related GTPase 1A)
- SLC25A3 (solute carrier family 25 member 3)
- TARDBP (TAR DNA binding protein)
- TOP1MT (DNA topoisomerase I mitochondrial)
- TOP2A (DNA topoisomerase II alpha)
- TUBA1B (tubulin alpha 1b)
- TUBA3E (tubulin alpha 3e)
- TUBB (tubulin beta class I)
- TUBB4B (tubulin beta 4B class IVb)
- WAC (WW domain containing adaptor with coiled-coil)
- WRNIP1 (WRN helicase interacting protein 1)
- ZMAT2 (zinc finger matrin-type 2)

Gene list: BL780 (MCM5)
